abnormal thoracic vertebrae morphology
Mus musculus, Mouse Genome Informatics, Mammalian Phenotype annotations of single-gene genotypes

any structural anomaly of any or all of the thirteen bony segments of the spine located anterior to the lumbar vertebrae and posterior to the cervical vertebrae

Identifier: MP:0003047
Parent terms: is a abnormal presacral vertebrae morphology; is a abnormal thoracic cage morphology
Child terms with annotated genes: thoracic vertebral transformation (53); thoracic vertebral fusion (14); decreased thoracic vertebrae number (12); increased thoracic vertebrae number (10)

Genes whose perturbation gives this phenotype (52):
- Fgfr1 (fibroblast growth factor receptor 1): Fgfr1<tm8.1Sor>/Fgfr1<tm8.1Sor> PMID:26341559
- Mllt3 (myeloid/lymphoid or mixed-lineage leukemia; translocated to, 3): Mllt3<tm1.1Thr>/Mllt3<tm1.1Thr> PMID:12242306
- Smarcad1 (SNF2 related chromatin remodeling ATPase with DExD box 1): Smarcad1<tm1Gos>/Smarcad1<+> PMID:10415348
- Axin1 (axin 1): Axin1<Fu-ki>/Axin1<+>
- Hoxc9 (homeobox C9): Hoxc9<tm1Hsu>/Hoxc9<tm1Hsu> PMID:7547473
- Fshr (follicle stimulating hormone receptor): Fshr<tm1Saco>/Fshr<tm1Saco> PMID:11089565
- Dll3 (delta like canonical Notch ligand 3): Dll3<pu-J>/Dll3<pu-J>
- Hoxc (homeobox C cluster): Hoxc<tm1Nogu>/Hoxc<tm1Nogu> PMID:10753520
- Zmpste24 (zinc metallopeptidase, STE24): Zmpste24<tm1Sgy>/Zmpste24<tm1Sgy> PMID:12235369; Zmpste24<tm1Sgy>/Zmpste24<+> PMID:12235369
- sno (snubnose): sno/sno PMID:782223
- Lmnb1 (lamin B1): Lmnb1<Gt(XA130)Byg>/Lmnb1<Gt(XA130)Byg> PMID:15232008
- Lfng (LFNG O-fucosylpeptide 3-beta-N-acetylglucosaminyltransferase): Lfng<tm1Seco>/Lfng<tm1Seco> PMID:18234727; Lfng<tm1Rjo>/Lfng<tm1Rjo> PMID:18234727
- rh (rachiterata): rh/rh PMID:4450600
- Hoxc4 (homeobox C4): Hoxc4<tm1Hsu>/Hoxc4<+> PMID:8626021; Hoxc4<tm1Hsu>/Hoxc4<tm1Hsu> PMID:8626021; Hoxc4<tm1Mrc>/Hoxc4<tm1Mrc> PMID:8660891; 1 more
- Sumf1 (sulfatase modifying factor 1): Sumf1<Gt(RST760)Byg>/Sumf1<Gt(RST760)Byg> PMID:17360554
- Pax1 (paired box 1): Pax1<un-ex>/Pax1<un-ex> PMID:9671740; Pax1<un-ex>/Pax1<un-ex> PMID:7875377; Pax1<tm1Neu>/Pax1<tm1Neu> PMID:9671740; 1 more
- Dvl2 (dishevelled segment polarity protein 2): Dvl2<tm1Awb>/Dvl2<tm1Awb> PMID:12421720
- Hoxb6 (homeobox B6): Hoxb6<tm1Mrc>/Hoxb6<tm1Mrc> PMID:7828847
- Mesp2 (mesoderm posterior 2): Mesp2<tm10Ysa>/Mesp2<tm10Ysa> PMID:16996494; Mesp2<tm11Ysa>/Mesp2<tm11Ysa> PMID:16996494
- Dema1 (DPM1 ER membrane anchor 1): 1700093K21Rik<b2b3025Clo>/1700093K21Rik<b2b3025Clo>
- Hoxb5 (homeobox B5): Hoxb5<tm1Mrc>/Hoxb5<tm1Mrc> PMID:7828847
- Bmp5 (bone morphogenetic protein 5): Bmp5<se>/Bmp5<se> PMID:24539717
- Prrx1 (paired related homeobox 1): Prrx1<tm1Tex>/Prrx1<tm1Tex> PMID:7758948
- Tbx15 (T-box 15): Tbx15<tm1Akis>/Tbx15<tm1Akis> PMID:15652702
- kkt (kyphoscoliosis kinked tail): kkt/kkt PMID:10656775
- Twsg1 (twisted gastrulation BMP signaling modulator 1): Twsg1<tm1.1Mboc>/Twsg1<tm1.1Mboc> PMID:15013800
- Wnt3a (WNT family member 3A): Wnt3a<tm1Amc>/Wnt3a<vt> PMID:8595882
- Hells (helicase, lymphoid specific): Hells<tm1Rarc>/Hells<tm1Rarc> PMID:15105378
- Chrd (chordin): Chrd<tm1Emdr>/Chrd<tm1Emdr> PMID:12810603
- Pdgfra (platelet derived growth factor receptor, alpha polypeptide): Pdgfra<tm2Sor>/Pdgfra<tm2Sor> PMID:9226440; Pdgfra<tm1Sor>/Pdgfra<tm1Sor> PMID:9226440
- mea (meander tail): mea/mea PMID:608946
- Wbp11 (WW domain binding protein 11): Wbp11<em1Gcha>/Wbp11<+> PMID:33276377
- Nacc1 (nucleus accumbens associated 1, BEN and BTB (POZ) domain containing): Nacc1<tm1.1Jlwa>/Nacc1<tm1.1Jlwa> PMID:23922682
- Rai1 (retinoic acid induced 1): Rai1<tm1Jrl>/Rai1<tm1Jrl> PMID:15746153
- Scube3 (signal peptide, CUB domain, EGF-like 3): Scube3<m1Mhda>/Scube3<m1Mhda> PMID:27815347
- Fgfr3 (fibroblast growth factor receptor 3): Fgfr3<tm1Led>/Fgfr3<tm1Led> PMID:8601314
- Ror2 (receptor tyrosine kinase-like orphan receptor 2): Ror2<tm1Anec>/Ror2<tm1Anec> PMID:18353862
- Nkx3-2 (NK3 homeobox 2): Nkx3-2<tm1Bobh>/Nkx3-2<tm1Bobh> PMID:10449756; Nkx3-2<tm1Tno>/Nkx3-2<tm1Tno> PMID:10886375
- Ptk7 (PTK7 protein tyrosine kinase 7): Ptk7<b2b2445Clo>/Ptk7<b2b2445Clo>
- Hoxc8 (homeobox C8): Hoxc8<tm1Phb>/Hoxc8<tm1Phb> PMID:11311170
- Ltbp3 (latent transforming growth factor beta binding protein 3): Ltbp3<tm1Bdvc>/Ltbp3<tm1Bdvc> PMID:11790802
- Dnm3os (dynamin 3, opposite strand): Dnm3os<tm1Tkk>/Dnm3os<tm1Tkk> PMID:18985749
- Dmrt2 (doublesex and mab-3 related transcription factor 2): Dmrt2<tm1Rjo>/Dmrt2<tm1Rjo> PMID:16387292
- Tnf (tumor necrosis factor): Tnf<Bpsm1>/Tnf<+> PMID:26195802
- Ky (kyphoscoliosis peptidase): Ky<ky>/Ky<ky> PMID:4123573
- Fat4 (FAT atypical cadherin 4): Fat4<tm1.1Hmc>/Fat4<tm1.1Hmc> PMID:21303848
- Tbx6 (T-box 6): Tbx6<rv>/Tbx6<rv> PMID:4073528
- Tbx18 (T-box18): Tbx18<tm1Akis>/Tbx18<tm1Akis> PMID:15155583; Tbx18<tm1.1Akis>/Tbx18<tm1.1Akis> PMID:15155583
- tk (tail-kinks): tk/tk
- Tnfsf14 (tumor necrosis factor (ligand) superfamily, member 14): Tnfsf14<tm1Kpf>/Tnfsf14<tm1Kpf> PMID:29178458
- Dchs1 (dachsous cadherin related 1): Dchs1<tm1.2Irv>/Dchs1<tm1.2Irv> PMID:21303848
- Ndrg2 (N-myc downstream regulated gene 2): Ndrg2<tm1.1Xzg>/Ndrg2<tm1.1Xzg> PMID:22819676; Ndrg2<tm1.1Xzg>/Ndrg2<+> PMID:22819676

Further genes annotated to more specific terms (65):
Acvr2b, Arl4d, Asxl2, Atpaf2, Bmal1, Bmi1, Bmp4, Bmper, Btg2, Cacna1s, Cdx1, Cdx2, Cdx4, Chtop, Dnmt3b, Dscc1, Dusp4, E2f6, Flnb, Gdf11, Gt(ROSA)26Sor, Hoxa10, Hoxa11, Hoxa6, Hoxb,
Hoxb8, Hoxc10, Hoxc6, Hoxd8, Jsr, Kat2a, Kat6a, Kmt2a, Mirc1, Mtf2, Myf5, Myoz1, Ndc1, Npr3, Nrarp, Pcgf2, Pcgf6, Pcsk5, Pgap1, Phc2, Ppp5c, Psip1, Rara, Rarg, Rnf2,
Rpl38, sb, Sf3b1, Sf3b4, Slc35a3, Suz12, T, Tapt1, Tasp1, Tert, Tshz1, Vrtn, Wfikkn1, Zbtb16, Zc3hc1
